GO term: carbohydrate derivative biosynthetic process
Species: Drosophila melanogaster
Database: Gene Ontology annotations
Description: The chemical reactions and pathways resulting in the formation of carbohydrate derivative.
Identifier: GO:1901137
Synonyms: carbohydrate derivative anabolism; carbohydrate derivative biosynthesis; carbohydrate derivative formation; carbohydrate derivative synthesis
Parent terms: is a biosynthetic process; is a carbohydrate derivative metabolic process
Child terms with annotated genes: aminoglycan biosynthetic process (7); dolichol-linked oligosaccharide biosynthetic process (19); glycoprotein biosynthetic process (140); nucleotide-sugar biosynthetic process (23); glycolipid biosynthetic process (47); glyceraldehyde-3-phosphate biosynthetic process (1); glycerol-3-phosphate biosynthetic process (4); amino sugar biosynthetic process (12); deoxyribose phosphate biosynthetic process (6); ribose phosphate biosynthetic process (94); glycosyl compound biosynthetic process (18)
Aspect: biological process
Further genes annotated only to more specific terms: 308
Evidence codes: IEA electronic annotation

Genes annotated directly: involved in, IEA (9):
Adk2 Adk3 beta4GalNAcTA beta4GalNAcTB beta4GalT7 Dpm1 Gfat1 Gfat2 PIG-O
